microRNA set: artery development (GO:0060840)
Species: Rattus norvegicus
Database: miEAA, GO Annotations indirect mature

microRNAs (2):
rno-miR-494-3p, rno-miR-99a-5p
